ASCL1-19796622 (part 2 of 2)
Mus musculus, Enrichr library ESCAPE

Study: PMID:19796622
Set type: gene sets from embryonic stem cell studies: binding targets, perturbation responses, interactions and screen hits
Resource: http://www.maayanlab.net/ESCAPE/

Up-regulated or higher, continued:
Syt16, Sytl2, Sytl3, Taar7f, Taar8b, Tac4, Tacr2, Tafa4, Tanc2, Tap1, Tap2, Tapbp, Tapbpl, Tax1bp3, Tbc1d30, Tbc1d8, Tbx3, Tbx4, Tbx6, Tcaf1, Tceal5, Tceal9, Tcf12, Tcf21, Tcirg1,
Tcp11x2, Tdrd6, Tdrd7, Tdrkh, Tead2, Tes, Tesl1, Tex21, Tex26, Tfap2a, Tfap2b, Tfap2c, Tfec, Tgfb1, Tgfb1i1, Tgfb2, Tgfbr2, Tgfbr3, Tgtp1, Thbd, Thsd4, Thsd7a, Tiam2, Tic1, Tie1,
Tinagl1, Tlcd2, Tlcd3a, Tlcd3b, Tle3, Tm6sf1, Tm7sf2, Tmbim1, Tmc7, Tmcc3, Tmem100, Tmem117, Tmem119, Tmem130, Tmem132e, Tmem145, Tmem154, Tmem178b, Tmem181a, Tmem184a, Tmem200a, Tmem213, Tmem243, Tmem25, Tmem254,
Tmem278, Tmem35a, Tmem38a, Tmem45b, Tmem47, Tmem50b, Tmprss2, Tmtc4, Tnfaip8, Tnfaip8l1, Tnfrsf11b, Tnfrsf13c, Tnnc1, Tnnc2, Tnni2, Tnnt1, Tnnt3, Tns4, Tox3, Tpbg, Tph1, Tprg1, Traf6, Tril, Trim12c,
Trim14, Trim21, Trim30a, Trim34a, Trim62, Trmt2b, Trmt9b, Trp63, Trpa1, Trpc1, Trpc3, Trpm6, Tsc22d3, Tspan12, Tspan14, Tspan18, Tspo, Ttc12, Ttc21b, Ttc39a, Ttc7, Ttc9b, Ttll7, Tuba1a, Tuba8,
Tubb3, Tubb6, Tubg2, Tulp4, Txlnb, Uba2, Uba7, Ubash3b, Ube2k, Ube2l6, Ube2ql1, Ugdh, Uggt2, Ugt1a5, Ulk2, Unc5b, Unc79, Unc93b1, Upk3a, Upk3bl, Urgcp, Usp18, Usp2, Usp25, Usp29,
Usp43, Usp46, Usp53, Vamp8, Vasn, Vat1l, Vav2, Vav3, Vax1, Vezf1, Vgll2, Vgll3, Vldlr, Vmn1r219, Vsir, Vstm2l, Vstm5, Vsx2, Vwa1, Vwa5a, Vwa5b2, Vwde, Wdfy4, Wfikkn2, Whrn,
Wls, Wnt10a, Wnt10b, Wnt16, Wnt2, Wnt5b, Wnt6, Wnt8a, Wwtr1, Xaf1, Xkr4, Yaf2, Ypel3, Ypel5, Zbtb10, Zbtb18, Zbtb4, Zbtb44, Zc3hav1, Zc3hav1l, Zcchc12, Zcchc24, Zdhhc14, Zdhhc19, Zdhhc2,
Zdhhc9, Zeb2, Zfand3, Zfand4, Zfp113, Zfp202, Zfp334, Zfp36l2, Zfp36l3, Zfp467, Zfp503, Zfp521, Zfp608, Zfp667, Zfp672, Zfp758, Zfp862-ps, Zfp946, Zfpm1, Zic2, Zic4, Zic5, Zmiz1, Zmynd8, Zyg11a

Down-regulated or lower (1202):
Acsbg2, Spred1, Zfp786, Ldlrad4, Ark2c, Efhd1, C330020E22Rik, Zbtb38, Cnga3, Coxfa4l2, Tmprss12, Ttll6, Chd5, Tcl1, Timd2, Nr5a2, Gm6522, Aoah, Ccdc73, C4b, Esam, Dhx16, Ssr2, 2310067E19Rik, En2,
Pim1, Igkv4-77, Islr2, Platr7, 1700016D02Rik, Hck, Rtp3, C78283, Plek, 6030445D17Rik, Tenm4, Prss42, Ppp1r14a, Cnpy1, Ang2, Or52a20, Rmnd5b, Amer2, Pla2g10, Pax6, Thtpa, Ampd3, Cldn34b4, Bcl11a, AY761184,
Wfdc15a, Gng4, Lonrf3, Map2k3os, BC052688, Catsperz, Plaur, Gpa33, Mtcl3, Mlana, Ifi204, Pzp2, Sgsm2, Abcb5, Tspan32, Cyp2b10, GM3120, 4930429B21Rik, Tcerg1l, 2810474C18Rik, Abcc12, Platr26, Npr3, Rpp25, Crip3,
Padi2, Tet1, Prok2, Ccdc97, Krtap21-1, Aqp3, Vpreb1a, Sfrp2, Gm4990, Trim43a, Cyp4f14, Mtus1, Dhrs2, Phc3, Usp28, Mycn, Hoxd13, Kctd8, Mroh4, Hlf, Cripto, Akr1b8, Cfap144, Cbx2, Skor1,
Myl7, Cxcl5, 2410137M14Rik, Trim63, Slc9b2, Apln, Trim67, Bnip5, 4930532I03Rik, Aire, RP23-330D3.5, Fxyd4, Gm525, Gm3336, Nkain2, Ltb4r1, Kcnq2, Erln, Il27ra, Kdm2b, 1700113A16Rik, Grm6, 0610009L18Rik, Igip, Lcat,
Adgrd1, Cth, Or4c120, Tmprss11d, Daam2, Slc51a, Sh3pxd2b, Cysltr1, Itga8, Tgm1, Cyp2s1, Rlbp1, Wdr86, Sftpd, Gbx2, Jam2, A930007A09Rik, Kcnk5, Ubxn11, Nos1, Gm16853, 1700100L14Rik, A630089N07Rik, Stpg1, Ssxb1,
Crlf1, Foxj3, Unkl, 8430430B14Rik, 1700022F17Rik, Rassf10, Dppa5a, Ctss, G2e3, Rest, Pcyt1b, Dapp1, Cobl, Casq1, Megf11, Mall, Igkv4-69, Esp6, Bst1, Cnksr2, Ift70a1, Matn3, Ptprj, Gramd1b, Ap1s2,
1600014C23Rik, 3110009F21Rik, 5033426E14Rik, 5330413P13Rik, Krt71, Nefl, Sp5, Myof, Sntb2, Polr1has, Pla1a, Trps1, Bcl3, EG619965, Wnt7a, Zfp42, Speer9-ps1, Gpr160, Fgf10, BC032203, A2m, Abcc4, 1700072H12Rik, Six1, Ctxn3,
Cimap3, Cpn1, Pxt1, Ube2dnl1, RP23-336F11.32, 2210409E12Rik, Vmn1r53, Gm807, BC055111, Zic3, Scarb2, Nup210, Arid5b, Fthl17e, Akr1c21, Naprt, C230040D14, Tmem59l, Tnfsf13os, Ushbp1, Wnt11, BC040756, Spink7, Dyrk4, Ccdc160,
Hipk1, Nr0b1, 1700029F12Rik, Trpm1, Porcn, Proser1, Wdr35, Or2m12, AU018797, Efcab10, Cfap45, Cd207, Cbln2, Plekhb1, Fmnl2, Syt6, Zfp976, Sgo2b, Mri1, Glyctk, Fam110d, Kng1, 2310030A07Rik, Ptprv, Mkrn1-ps1,
Atoh1, Shisa3, Hap1, Dzip3, Atp1a4, Accsl, E130120C16Rik, 1700020N01Rik, Meis2, Teddm3, 1110002L01Rik, Pdzd2, Tmem253, Pcdh8, Cpt1a, Tnfsf13b, Hhex, Odad4, Cyp11a1, Ssbp4, Khdc3, Hoxa10, Dlc1, Adhfe1, Prr18,
Aebp2, Nr1d1, EG666591, Slc23a2, 2610028E06Rik, Fam169a, Tnfaip8l2, D630039A03Rik, 9430085M18Rik, Redrum, Ccdc112, Rab17, Ctxnd2, B230317F23Rik, Mybpc2, Klf5, Zc3h4, Kifc3, 1700003G18Rik, Rbks, Usp11, Kctd16, Ppp1r9b, EG624886, Zfp975,
Drc2, Akr1c18, Nlrp9b, Ext1, Ttn, Fthl17f, Treml2, Fem1a, A430010J10Rik, Sh2d5, H2bc22, Gm20558, Robo3, 1700024G13Rik, Or52r1c, Kng2, Pabpc6, 2410124H12Rik, Serpinb9g, Sh3tc2, Ifitm5, Unc13a, Tshb, C8a, Pou4f3,
Cd68, Slc30a10, Cmbl, Chst5, Gfod1, Trim36, Plxna4, Ston2, Ccl20, Inpp4b, Ceacam1, Mcrip2, Trim43b, Apom, Csad, Cmah, Myo1g, Defb19, Gm5468, Lekr1, Atp4a, C1ql2, Nt5e, Cisd3, Bmp8a,
Tmprss5, Plekha7, Mindy4, Epha2, Folr2, Klf9, F830001A07Rik, Mastl, Eef2kmt, Tsix, Nr4a1, Pih1d2, Plppr5, 4921533I20Rik, Eras, 1700049E22Rik, Rmdn2, Fgf4, Smcr8, Mgmt, Papolb, Serpinb1b, BC020535, C230012O17Rik, Ptch2,
Chst13, Nobox, Cd37, Hes3, Tgm3, Col18a1, Tomm20l, E130202H07Rik, Lin7b, Mreg, Or8b3, 1700026J14Rik, Kif9, Eno3, Nat8, Cmklr2, Zfp65, Ranbp3l, BC063263, Nkx2-4, C77370, H2bc8, D130079A08Rik, Tfe3, Eprn,
4930448N21Rik, Or4k15b, Or12e7, G730013B05Rik, Vmn2r26, Ntn1, Zfp750, Tcap, Prss56, Galnt6, Vegfc, Rhox10, Gtsf1l, C1qtnf9, Gm7929, Gabbr1, Fam25a, 1700027J07Rik, Plekhh1, Spata31d1a, BC016201, Ankk1, Nlrc4, Plekhs1, Rapgef4,
2310031A07Rik, Dock5, 9330159F19Rik, Olig3, Pltp, Aqp9, Tmem179, Usp50, Mllt6, A230083N12Rik, Zkscan2, Wscd1, Bnip3, Pdzd4, Sesn2, Lctl, Ppm1j, Vsig2, AU022751, Spmap1, Fancf, Fndc7, Anxa10, Slc9b1, Map7d3,
Gm4856, Emp1, Bhlhe23, C2cd4a, Rnf32, Ca8, Clca1, Nid1, Tbc1d9, Platr21, Nefh, Asb16, Gm1322, Ptchd1, Lef1, Neurod5, Sh2d1a, Fndc10, Tesc, Cacng4, Sash3, Ceacam20, Mex3a, Kank3, Ryr2,
Cd38, Enox1, Shisa7, V1RA3, Crxos, Gm5086, Crebrf, Hoxc12, LOC73899, Cfap43, 2210418O10Rik, B4galnt4, Lrrc2, Cdrt4, Ceacam2, Steap1, V1RD2, Igkv4-61, Slc7a1, Ooep, Gdf15, Etnk2, Ebf4, Igkv3-10, Tnfaip8l3,
EG625670, Defa3, Pip5k1a, Sncg, Smtnl1, 2310043M15Rik, Cnbd2, Zc3h6, Acp6, Hmces, 4930509E16Rik, Prss47, Spef1l, Tulp2, Styxl2, Gls, 1700024F20Rik, Edn2, Lexis1, E030013I19Rik, Mmrn2, Cspg5, Jarid2, Nckap5, Ddc,
D930015M05Rik, Ttll10, Neurod1, Slc22a28, LOC433524, Igll1, Defa-rs10, Bmp8b, Arl4a, Prss41, Lgals3, Abcb1a, Ccdc70, Rgs11, Trarg1, Vpreb3, Psma8, Slco6b1, Gbx1, Defa23, Avpr1a, 1810062O18Rik, Prima1, Zfp36l1, Pde4d,
Ier3, Ovol1, Nlrc3, Cyp2b19, Slc35d3, 2610300M13Rik, n-THgtg5, Lrrc51, 4932416J16Rik, Pgap6, Pakap, Thoc5, Enc1, Dcaf12l1, Map3k9, Myo1f, D13Ertd42e, Calr3, 4930423K06Rik, Cyp4f39, Wnt4, Adgrg4, Was, Pbp2, Slc7a7,
Bdh2, Cyp2c54, Smc1b, Tal1, Dzank1, Hoxa2, Or10a5, Gip, Ciita, Armc2, Ttc39b, Onecut1, Prss35, 4930405N21Rik, Cfap91, Slc4a11, 2810403G07Rik, Defb26, 4930550C14Rik, Defa24, Scgb3a1, Calhm6, Hes2, Slc29a4, Cabs1,
Gm5622, Cpb2, Fzd9, EG640613, Cysltr2, Bcl2l15, Asz1, D16Ertd472e, Col27a1, Pllp, Prss50, Lamc1, Enkur, P2ry1, Mapt, Klhl41, Gfpt2, Pcsk6, Kctd19, Zfp568, Cltb, Sox21, Pierce1, Ebf1, P3h4,
Crocc2, Smad7, Defb10, 1700008H02Rik, Serpinb9e, Pax8, 2410152P15Rik, Epop, Hic1, Mrc1, Robo4, Rxrg, Banf2, Rnf125, Zfp985, P2ry6, Clmb, Or5m5, Mab21l4, Pigz, Cntfr, 2500002B13Rik, Osm, Nkx2-3, Adam22,
Zfp593os, Gm9918, Asxl3, Fez1, Cabp1, Ralyl, Nacc1, Pvt1, Fbxw9, Pcdhgb2, Nfkbid, Chac1, Mymx, Hoxc13, BC033916, Klf2, LOC434624, Reep6, Yipf7, Rnf39, C130036L24Rik, L1td1, Adipoq, Vim, Cacng8,
Nkx6-3, 5430421B17, Ccl9, Nanos1, Or8d4, Wfdc18, Lonrf2, Slc39a14, H2-M5, Slc5a8, Ripply1, Avpi1, Nptxr, Ankrd34a, Fam240a, Gli1, Slc5a1, Cyp2c23, AA987161, Rinl, Lyl1, Aplp1, Klra12, Slco1b2, Ms4a6d,
4930455B14Rik, Igkv4-57-1, MSZF17, Brme1, Anxa1, Higd1c, Ccdc87, Ggt1, Dxcp2, Krtap31-1, Pramel48, Hoxb13, Htra1, Ncoa3, Fut9, Tex14, Plekha4, H4c12, Frrs1, Slc27a5, Ehmt2, Gm867, Hhip, Jcad, Cd96,
4930453H23Rik, Actl7b, Zfp428, Prmt8, Fhl4, 1700028I16Rik, Clstn2, H60a, Pou4f2, Fam161b, H3c13, Hsd17b14, Ak7, Defa4, Dnaaf19, Ino80, Rsph6a, Lrcol1, Nf2, Awat2, Zfp296, Dglucy, Zfp459, Perp, Trav3-3,
C230037E05RIK, Dpf1, Lrrn2, Asb17os, Ptprk, Ankrd68, 1700030J22Rik, Tnik, Slc22a20, Pigl, Kirrel2, Morn3, 4930432N10Rik, Grin3b, Fnbp1, Cstdc4, Or3a10, Slc6a1, Zfp109, Atp12a, Scn3a, Dnah6, Tet2, Socs7, Ano2,
C330002G04Rik, Ms4a7, Mme, Scd3, Meiob, Adcy10, Spats1, Slc12a4, Stk10, Cyp2c40, Mfrp, Rerg, Zfp57, BC049762, Cysrt1, Or12k8, Apod, Adm2, 1700063H04Rik, Etv4, Gna14, Il10, Mfsd2b, Rfx6, Defa1,
A930012O16Rik, Otog, Arhgef38, Kcnab2, Gfra3, Hspb1, Samt4, Dmrtc1c1, Aass, Clps, Znf41-ps, Hr, CLCA4, Liph, Fancd2os, Krtap6-5, Cfap69, Tpbgl, Sult6b1, Lifr, 9530091C08Rik, EG666692, Ccno, Pdzd7, Ms4a5,
Lama1, Igkv4-86, Mirt1, Fxyd2, A130078K24Rik, 4930449E01Rik, Manba, Icam1, Akap14, Ndufb11b, Gpr6, 2410080I02Rik, Fn1, Irak3, Gabra2, Fcnb, Gm5606, Ang, Ereg, AW011738, Adh6a, A830049F12Rik, Rcc2, Zcchc3, Adam4,
Clmp, Or14a260, Abca13, Fcgr2b, Rnf222, 4933405D12Rik, Wdr20rt, Gm5091, Tunar, Rpl10l, Fblim1, Pfn4, 4930452G13Rik, 6720467L15RIK, 1700030C10Rik, F2r, Insm1, 9930014A18Rik, Mphosph9, Krt14, 4933432G23Rik, Soat2, Cyp2u1, Bcam, Gxylt2,
Ltbp4, Ddx3y, Or7e165, C430039J16Rik, Saxo1, Gm11837, Phex, Gm10010, Stk4, Rbmxl2, Il22b, Igkv4-90, Clcnkb, Cdh2, Rsph4a, Prrg4, Kcnd2, Dgke, Cst13, Pnck, Il20ra, Rtbdn, Chrna9, Zfp518b, Ca2,
Inhbb, Pcolce2, Ube2u, Ifitm7, Platr9, Nkx2-9, Pdzph1, Dscaml1, Defa29, 2200002D01Rik, Otop1, Foxd3, Ppargc1b, Fgf1, Steap2, 2310034G01Rik, 4931432E15Rik, Sord, Notch4, 5430402P08Rik, Wdr95, Slc28a1, Laptm5, Itpka, LOC380994,
Hmcn2, H2ac13, Ssmem1, Cdhr18, Abca1, Mesp1, Zbbx, GM1291, Dcstamp, Ppp1r36, Ms4a14, 4930556M19Rik, Lgals7, Nmnat3, 4930432E11Rik, Polr3gl, Gtsf1, Nkx2-6, Prph2, Iqgap2, Gm9796, H2ac19, Spink1, Pim3, Vmn2r30,
Hsf2bp, Piwil2, Gm20556, Ubqln4, Lrriq4, Gng7, 1700001L05Rik, Adgrf5, Mmp11, Them5, Sema3a, Crct1, Fjx1, Sfrp5, Odad3, Tns3, Casq2, 5730510P18Rik, Olig1, Dpf3, Gm7160, Hoxd1, Cfap276, Ttll13, Wdr31,
Cdyl2, Btbd19, C4a, Chil3, Ncam1, Ube2q2l, 9030201C23Rik, Emilin3, Edn1, Lhx5, 4930486L24Rik, Jsrp1, Cyp2b23, Gsg1, Sh3gl2, Gm6117, Phlda1, Or51ab3, Zfp934, Dpys, Mylpf, Pdha2, Nat8l, Macrod1, C86695,
Izumo2, Ccser1, Gm14403, Slc10a1, F420015M19Rik, Igkv4-63, Ciart, Urah, Igkc, Nanos3, Foxp4, Rasa4, Adamtsl1, LOC665276, Irf2bpl, 1700042O10Rik, Oas2, Vegfa, Dpp4, 9430069I07Rik, Gm5820, Abl2, Ccr6, AB010352, Lcorl,
Mras, Gldc, Jag2, 4831440E17Rik, Zfp365, Mdh1b, Nufip2, Nfib, BC021614, Lrguk, 2210406O10Rik, Wnt5a, Tcte2, LOC105246914, Hoxc11, Ggnbp1, Ascl2, Susd2, Cage1, Clnk, Ptgdr, Ccdc39, Meox2, Mzf1, Shank3,
Prss1, Dnmt3l, Defa-rs2, Mkrn2os, Cnnm1, Erich2, B830004H01Rik, 5033404E19Rik, Tafa3, Zfp998, Tmem69, Etv6, Elavl4, Tlr5, Has1, Upk3b, 4933408N05Rik, Xirp2, Vwa3b, Atp2b3, Pcdha3, Col13a1, Apol6, Zfp819, Or2b4,
Enah, Sgk1, 4930471E15Rik, Sfrp1, Trim2, Hormad1, Anpep, Itgal, 1700010N08Rik, Gng13, Adam23, Gm5142, Akr1c13, Gjb2, Tff3, Cds1, Nphs1, Itpk1, Cps1, Clca4a, Gm5475, Tmem74, Foxo3, Dbpht2, Nup42,
Dlk1, Camkv, Tbl1xr1, Tex12, Cblc, Cav1, Rptn, Gdf1, Fzd10, Myc, Arc, Rhox13, Rpgrip1, Fbxo36, Myrf, Zc3h12a, Vmn2r-ps105, Ticam2, Igkv4-57, Pgk2, Fgf17, 4930515G01Rik, Cfap161, Tnfaip6, Vmn1r33, Rxfp1,
D830030K20Rik, Tcea3, 4930546K05Rik, Exoc3l, Ovol3, Rfx4, Chchd10, Elapor1, Cd24a, Ccdc116, Ptpn7, Defa17, Tmem40, Fhl1, Syngr1, Adamtsl5, Nyx, Zscan20, Gm6658, Pdyn, Tm7sf3, 4930519F16Rik, Atp13a4, Ildr1, Tcp10a,
Dnajc11, Paqr9, Oxct2b, Tsga8, Frmd4a, Cfap184, Sncaip, 4930515G13Rik, Nrp2, Insc, Tbc1d4, Xpnpep3, B930099G20, Ggt6, Kif13b, LOC432596, Fzd5, Itgb7, Napsa, Gpc4, Fgl2, Pcdh17, 4930412M03Rik, Rpl3, Zmat4,
Casp4, Adap1, Icosl, Drc5, 4833413E03Rik, Tmem125, 1700071A11Rik, E130116L18Rik, Map7, Rarg, A930024E05Rik, Nrgn, 4930421P05Rik, Dnai4, Zfp936, 1810024B03Rik, 6030443J06Rik, Celrr, Zfp654, H4c11, Defa6, Gpr21, TCTE3, Apol8, Samd12,
Speer4b
